Gene set: rna polymerase ii transcription factor complex
Species: Homo sapiens
Database: Harmonizome dataset COMPARTMENTS Curated Protein Localization Evidence Scores
Description: A transcription factor complex that acts at promoters of genes transcribed by RNA polymerase II. (Gene Ontology, GO_0090575)
Set type: cellular component
Association: protein-cellular component associations by integrating evidence from manual literature curation
Measurement: association by literature curation

Genes (51):
TAF10, TAF7, TAF6, TAF4, TAF2, TAF9, TAF9B, TAF12, TAF5, TBP, CCNH, ERCC2, GTF2H3, TAF3, TAF13, NFYA, GTF2H2, TAF5L, KAT2A, NFYB, ING2, CDK7, SUPT3H, MNAT1, GTF2H1,
GTF2H4, ERCC3, MMS19, TADA3, TAF8, TAF11, NFYC, TRRAP, TBPL1, FOXH1, RB1, E2F1, SMAD4, SMAD2, TAF1, GTF2A2, GTF2A1, GTF2F1, TAF1L, GTF2F2, TAF4B, GTF2A1L, ERCC1, TAF7L, ERCC4,
GTF2E2
